Organism: Gallus gallus
Source: miRDB v6.0
Method: targets predicted by MirTarget, scored from 50 to 100; a score above 80 is most likely real

Predicted targets, score 80 to 90 (2):
RFWD2, PRIM2

Transcript models since retired from RefSeq, score 80 or more (1):
XM_015295121

microRNA: gga-miR-6592-3p
